BRONOPOL
Homo sapiens, Probes & Drugs

Targets (4):
- REP: biochemical pActivity 5.6
- RORC (RAR related orphan receptor C): biochemical pActivity 4.45
- LMNA (lamin A/C): biochemical pActivity 4.45
- FFP: biochemical pActivity 5.05
